Structure: vas deferens valve cell
Species: Caenorhabditis elegans
Database: Alliance of Genome Resources curated wild-type expression
Description: Cell of the vas deferens valve region.
Identifier: WBbt:0008441
Parent terms: is a ves deferens cell; is a vas deferens valve region

Genes expressed here (4):
- plc-3 (1-phosphatidylinositol 4,5-bisphosphate phosphodiesterase gamma plc-3): (Nematoda Life Stage, in situ reporter) PMID:18604269; (Nematoda Life Stage, in situ reporter) PMID:15958491
- B0207.5 (SUEL-type lectin domain-containing protein): (Nematoda Life Stage, in situ reporter) PMID:27732864
- try-5 (Trypsin-like protease try-5): (Nematoda Life Stage, in situ reporter) PMID:22125495
- itr-1 (Inositol 1,4,5-trisphosphate receptor itr-1): (Nematoda Life Stage, in situ reporter) PMID:15958491
